GPAA1 (Homo sapiens): relations recorded in curated interaction databases

GPAA1 interacts with ACAP2 (IntAct/BioGRID) [PMID 27173435]; ADGRE4P (BioGRID) [PMID 33961781]; AGTR1 (IntAct/BioGRID) [PMID 28298427]; ALPP (IntAct) [PMID 12616539]; AP1G2 (BioGRID) [PMID 33961781]; AQP2 (BioGRID) [PMID 28931009]; ARF6 (IntAct/BioGRID) [PMID 28514442]; ART4 (BioGRID) [PMID 33961781]; ATP5F1B (IntAct/BioGRID) [PMID 28514442]; B3GNT3 (BioGRID) [PMID 33961781]; BTNL2 (BioGRID) [PMID 33961781]; CACNA2D3 (BioGRID) [PMID 33961781]; CCDC47 (BioGRID) [PMID 35271311]; CD7 (BioGRID) [PMID 33961781]; COX4I1 (BioGRID) [PMID 33961781]; CRELD1 (BioGRID) [PMID 33961781]; CSGALNACT2 (BioGRID) [PMID 33961781]; DPEP1 (IntAct/BioGRID) [PMID 28514442]; EFNA4 (BioGRID) [PMID 33961781]; EIF3E (IntAct/BioGRID/HPRD) [PMID 16169070]; ENTPD2 (BioGRID) [PMID 33961781]; FAM20C (BioGRID) [PMID 32149426]; FBXO2 (BioGRID) [PMID 33961781]; FPR2 (BioGRID) [PMID 33961781]; GABRA3 (IntAct/BioGRID) [PMID 28514442].
GPAA1 interacts with GABRE (BioGRID) [PMID 26186194]; GABRG2 (IntAct/BioGRID) [PMID 28514442, 33961781]; GNRHR (IntAct/BioGRID) [PMID 28298427]; GP9 (BioGRID) [PMID 33961781]; GPR173 (BioGRID) [PMID 33961781]; GPR182 (BioGRID) [PMID 33961781]; GPRC5B (BioGRID) [PMID 33961781]; GRIK5 (IntAct/HPRD) [PMID 16169070]; HLA-DRB1 (BioGRID) [PMID 33961781]; HS2ST1 (BioGRID) [PMID 33961781]; HTR3A (IntAct/BioGRID) [PMID 28514442]; HTR3C (BioGRID) [PMID 26186194]; IFI6 (BioGRID) [PMID 33961781]; KAT5 (IntAct) [PMID 32814053]; KCNK16 (BioGRID) [PMID 26186194, 33961781]; LMO3 (IntAct) [PMID 32814053]; LPAR1 (BioGRID) [PMID 26186194, 33961781]; LYPD3 (IntAct/BioGRID) [PMID 26186194, 28514442, 33961781]; MCOLN3 (BioGRID) [PMID 26186194]; MOXD1 (IntAct/BioGRID) [PMID 28514442, 33961781]; NDUFS1 (IntAct/BioGRID) [PMID 27173435]; P2RY2 (BioGRID) [PMID 33961781]; PIGK (IntAct/BioGRID/HPRD) [PMID 10793132, 11483512, 12052837, 12802054, 26186194, 28514442 and 1 more]; PIGS (IntAct/BioGRID/HPRD) [PMID 11483512, 12052837, 12802054, 26496610]; PIGT (IntAct/BioGRID/HPRD) [PMID 11483512, 12052837, 12802054, 22939629, 28514442, 33961781].
GPAA1 interacts with PIGU (BioGRID/HPRD) [PMID 12802054, 14660601, 22939629]; PIN1 (IntAct/BioGRID/HPRD) [PMID 16169070]; PLEKHA4 (BioGRID) [PMID 31091453]; PPIB (IntAct) [PMID 32814053]; PRKN (BioGRID) [PMID 35509820]; PRR13 (IntAct/HPRD) [PMID 16169070]; PRSS50 (IntAct/BioGRID) [PMID 26186194, 28514442]; PRSS8 (BioGRID) [PMID 33961781]; PSCA (BioGRID) [PMID 33961781]; PTGIR (IntAct/BioGRID) [PMID 28514442]; PTP4A2 (IntAct/BioGRID) [PMID 28514442, 33961781]; RIGI (BioGRID) [PMID 32513696]; RNF4 (BioGRID) [PMID 29180619]; RTP2 (BioGRID) [PMID 33961781]; SCN4A (BioGRID) [PMID 33961781]; SETDB1 (IntAct) [PMID 32814053]; SMPD2 (BioGRID) [PMID 33961781]; SOAT1 (IntAct/BioGRID) [PMID 27173435]; SPPL2B (BioGRID) [PMID 33961781]; STARD3NL (BioGRID) [PMID 33961781]; STOM (IntAct/BioGRID) [PMID 27173435]; SYNGR1 (BioGRID) [PMID 33961781]; TCTN3 (IntAct/BioGRID) [PMID 26638075, 33961781]; TGOLN2 (BioGRID) [PMID 35696571]; THY1 (BioGRID) [PMID 33961781].
GPAA1 interacts with TMEM106B (BioGRID) [PMID 33545068]; TMEM95 (BioGRID) [PMID 33961781]; TREH (IntAct/BioGRID) [PMID 28514442, 33961781]; TRIM67 (BioGRID) [PMID 36215168]; TSPAN15 (BioGRID) [PMID 33961781]; TSPAN8 (BioGRID) [PMID 33961781]; TTYH1 (BioGRID) [PMID 33961781]; TUBA4A (HPRD) [PMID 12052837]; TUBB (HPRD) [PMID 12052837]; VAPB (BioGRID) [PMID 33961781]; VNN2 (IntAct/BioGRID) [PMID 28514442, 33961781]; YIPF3 (IntAct/BioGRID) [PMID 28514442, 33961781]; YWHAG (IntAct) [PMID 32814053]; ZACN (IntAct/BioGRID) [PMID 26186194, 28514442, 33961781].
GPAA1 is in a complex with PIGK (IntAct/CORUM) [PMID 12802054, 14660601, 14681455, 32156170]; PIGS (IntAct/CORUM) [PMID 12802054, 14660601, 14681455, 32156170]; PIGT (IntAct/CORUM) [PMID 12802054, 14660601, 14681455, 32156170]; PIGU (IntAct/CORUM) [PMID 12802054, 14660601, 14681455, 32156170].